Transcription factor: ap (apterous)
Species: Drosophila melanogaster
Database: TFLink, small- and large-scale evidence

Targets (2):
FMRFa, Ser
